microRNA set: TBC1D20
Species: Homo sapiens
Database: miEAA, miRTarBase mature

microRNAs (11):
hsa-let-7b-5p, hsa-miR-15a-5p, hsa-miR-15b-5p, hsa-miR-16-5p, hsa-miR-195-5p, hsa-miR-296-3p, hsa-miR-3922-5p, hsa-miR-3974, hsa-miR-4708-3p, hsa-miR-6771-3p, hsa-miR-93-5p
